Organism: Homo sapiens
Source: Harmonizome dataset Allen Brain Atlas Prenatal Human Brain Tissue Gene Expression Profiles
Set type: tissue
Association: gene-tissue associations by differential expression of gene across tissues
Measurement: gene expression by microarray

High expression (677):
LATS1, CORO2B, CRTC2, NHLH1, DCHS1, HNRNPUL1, NKX3-2, LRP5, H2AB1, DMRTB1, MAVS, CCDC93, ROBO2, FCGBP, PCDHB16, MGC16275, KANSL1, IFNG, MXRA8, NHSL2, PHLDB3, AFF1, LRP8, PPP2R1B, UBE3B,
ACTMAP, SAMD4B, ZNF217, SETD7, CHD7, AFDN, ACE2, CBX8, GAS1, GYS1, MEX3A, ARAP3, KDM5B, STAM, DDX55, COL9A2, SDCBP, MYT1, QSER1, CDK12, ZNF234, PLCG1, OR1C1, CCDC22, MYO9B,
VANGL2, KLF3, RNF122, FLNA, EFNB1, ZNF180, IGF2BP1, BPNT1, SOX11, ITPRID1, C1QL1, JUND, AAAS, RAB12, MAP3K13, NAALADL2, LDOC1, SLU7, PROSER1, GOLIM4, TRIM43, HAPSTR1, UNK, PRAG1, PCDHB13,
KAT7, DDAH2, ZBTB33, LY6G6D, UNC5D, SERPING1, ELOA, EZR, KMT5C, OBSL1, VEGFA, C21orf91, H2BC21, ZNF93, CCER2, ST13P4, CEP95, TRIP11, SEC63, SZT2, H4C6, SORBS2, RTL5, MBD6, DEPDC7,
TYK2, DDX27, GPR146, USP30, ZNF562, CAPZB, PTGDR2, APOL4, NUMA1, WDFY3, DDX6, CCL5, ELAPOR1, ASAP3, WASF2, FCRL2, AMOTL1, SORBS3, PBRM1, ANG, HADHA, FOXP4, GPR4, PARP11, EML6,
RAB5C, PPFIBP2, ANGPTL2, POLH, POLG, MMP19, ZNF438, MDC1, BAZ2B, SCARB2, H2BC11, TWNK, INSM1, PTK7, CNOT12, SMOC1, CNTFR, UBXN7, DOCK2, SPAG9, PLVAP, SYNRG, FOCAD, LCA5, KANSL3,
ERCC1, CREBBP, PLXNB2, HILPDA, ITPRIP, PRR14, DBN1, ARID1A, COPA, RASGRP1, ZNF404, MACF1, CD69, LY6G6E, PRSS33, ZNF384, CHAMP1, KANSL1L, GPATCH8, GPCPD1, PGGT1B, LCOR, DCAF16, ARID2, SCIMP,
PTPRC, KIAA1755, BAZ2A, DENND5B, SLC2A5, FIZ1, NLRC5, MTRFR, SCRT2, PC, NBR1, TMED6, PHACTR4, ACTL6A, CRNKL1, H2BC13, PIK3C3, SSX5, CNN2, MTCL1, CHRDL1, DCLRE1C, THOC2, ST8SIA1, TCF3,
DUSP16, ZNF321P, PKNOX1, PLCE1, IQGAP3, CNR1, PSRC1, LIN9, SIK2, ZNF292, H2BC17, APPL2, SOX4, SERTAD2, MED20, PAG1, CIRSR, CTNND1, CORO1C, CBX1, WIPF3, PFN1, DCP1A, CASC15, SNRNP200,
MKNK1, CHRDL2, HPSE, STAP2, KIAA0586, ARHGAP17, SLC38A10, UPF1, CCDC97, GPN2, IPO5P1, H2BC9, H2BC26, KLHL24, CEP97, KMT2A, PCDHGB4, H2BC7, USP3, GPR137C, PHF8, ZC3H4, BLTP3B, NCSTN, SYF2,
PHF21A, FNBP1, IGDCC3, CLIP3, TRIM9, PCDHB2, PHF21B, MON2, MFAP2, CHD2, SRSF4, LRRC19, ZNF563, RARG, SRRT, DDX11, KIF26B, INCENP, ELP2, CBX2, KIF5B, MBTPS1, GTF2I, ABHD16A, SF3A1,
PDGFRB, H2BC6, AQR, ROCK1, MDM2, LCN2, DHTKD1, SMAD4, GRK7, MESD, KHDRBS1, HNRNPK, OPLAH, MAPK1IP1L, SLC37A2, H2BC10, IGF1R, NOX4, SYNE2, SINHCAF, C1QTNF6, H2AC16, SMG6, LMNB1, PRKX,
SELENON, NIPBL, GTF3C2, GCG, ZNF704, PRND, EP400, ZNF646, TTYH2, ENAH, RRM2, COL9A3, HS3ST1, UBR7, PNRC1, BRAT1, VSIG2, RECK, SPEN, DXO, PCDHB11, THUMPD2, ZNF319, TENT5C, CDK5RAP2,
TRPV1, SLC11A1, PCNX1, CCDC174, FANCF, COQ8B, SETD5, ARHGEF1, ASCC2, RNF213, FAM13A, H2AC6, H2BC8, OLR1, MED12L, PCDHGA2, TPP1, AGO3, PLEKHG4, PPARA, UBIAD1, H2BC3, ZNF266, TEAD1, H2AC8,
CD19, IRF7, PLEKHH3, CDRT4, BMF, POU3F2, ACOX1, ST13P2, CIRBP, RALBP1, UBAP2L, CDON, SLK, IRGC, MIR99AHG, PGAP1, LOC100128108, PRKY, ITPRIPL1, H2BC14, LTB, PKD2, H1-0, MPZL2, CHD9,
MORC2, MTHFD1, GPR171, EPHA5-AS1, QRICH1, KCTD6, FOXO3, LOC389765, PKMYT1, HPS5, PLEK, MYO1F, IGSF11, KLC1, KBTBD12, ATAT1, LGALS9, ATXN7L2, NKAIN3, RSRC2, MFNG, SLC44A2, SP2, PRPF8, BMPR1A,
PIF1, CCL19, DTX2, SETBP1, KLHL6, RIPK1, ATOSA, HNRNPM, H3C6, THBS2, NKG7, UBR5, VWF, LOC100294391, AKT2, ZXDC, H3C13, CYTL1, LINC02909, CEP57L1, GMCL1, SSU72L6, ZNF143, SRBD1, DUSP1,
ITGAX, MED14, ABCD1, SOX3, H2AC20, SMARCC1, LOC727983, DNMT3B, H2AC12, GCC1, EVC2, UCP2, DNAJC4, CPNE3, H2BC4, ST13P18, CEP350, PDE9A, EMP3, BSDC1, CENPI, NPAT, GABPB1, PPP1R17, ZNF609,
MAP3K20, CDIN1, ARHGAP21, EFS, SORT1, CTNNA1, MYO10, BTN2A1, TTF2, TACC3, CAPN6, RPS11, H2AC21, LINC00301, TCP11L2, XRN1, NEDD4L, RFT1, H4C5, TBC1D22A-AS1, CDT1, MRE11, LOC401098, GEMIN4, LPAR5,
LUC7L2, VHRT, SLC9A4, H2BC5, ACVR2B, H2AC17, ANKRD22, SCRT1, NUAK2, ZNF491, EML3, CXorf38, SHMT1, RBM42, TPPP2, POLR1H, H4C14, HASPIN, PCDHB15, INO80C, TRAPPC9, TMIGD2, BCKDHA, STAU1, PCDHGA12,
SMC3, COL6A2, KIFBP, SLC22A23, SERINC2, ARHGAP25, POLDIP3, SNRPD3, MLLT3, SLC1A5, MEX3B, TMEM158, LINC00265, RRP1B, GPX3, CITED2, FBXO11, ZSWIM4, DUSP10, CHMP1B, MIR100HG, TFDP2, UBR2, PFN1P2, CCL4,
H2AC15, BEST3, MEIS2, HLA-A, ZNF395, RBM39, UNC5B, ATE1, PCDHGB1, DIDO1, DDR1, FKBP15, C3AR1, NASP, SIGLEC7, LEMD1, UNC45A, LAMC1, MVB12A, INTS6L, PLK1, POU3F3, SMARCE1, YLPM1, RPL10P1,
TRIM4, SSRP1, ZNF286A, EXOSC2, BCL2L13, DVL3, CNOT3, OXTR, KIF20B, CFI, ZNF528, H2BC18, ZNF367, DDX19A, H1-3, SLC39A4, SLC15A4, FCGR2A, NVL, CCND2, KDM3A, SMURF2, INPPL1, TCAF2, RELA,
PDE6B, TRIT1, TET1, COL6A1, LIAS, PDE6A, SMC1A, H3C11, ADAMTS7, H2AC7, KIR2DL1, SYNGR1, KMT2E, NINJ1, MPPED2, CECR2, PCDHGA3, GADD45G, TRIM38, CFAP58, NOTCH3, ZIK1, CITED1, TNFRSF1A, OR2A12,
BST2, GABARAP, BEST1, NSMCE4A, ASAP2, HECA, CCDC71, LMNB2, ARNT, APBA3, SIGLEC8, STARD6, SP1, GSX2, PAXIP1, KRABD5, H3C1, KMT2C, ACTN1, LDB1, CDHR1, MKLN1, TGFB1I1, NCAPD2, UPF3A,
SHROOM3, LINC00467, CRCP, PRDX1, RNA28S5, TGFB1, ZC3H11A, ZNF33A, ZNF740, NUP205, TEAD2, CA12, GANAB, HLA-F, H3C15, HCK, ITGB1, NME4, AKAP8, FXYD2, MTCL2, OTUD4, BOC, BBX, NUP107,
STON1-GTF2A1L, CD14, PRKD2, ARID5A, SENP2, CHCHD7, NFYC-AS1, LGALS3BP, INHBB, NYNRIN, TPX2, FIP1L1, HSD17B11, FRS2, FOXN3, TFRC, WIPF1, TICRR, LOC81691, GLI3, ZNF480, OR2A4, H2BC15, BLNK, HAUS5,
EPHB2, STARD9

Low expression (694):
IFT20, BBS12, TMEM117, BMAL2, CACNA2D2, PPCS, AAGAB, FAM169A, MCF2, CEP19, PCP4, CCNQ, SLC41A2, ATP5MC3, LGI1, DRC11, CCDC24, DYNLL1, NEBL, C2orf15, METTL5, ARHGAP20, PTPN3, PFKFB2, ASIC2,
MGA, POLE4, SEMA3D, KCNQ5, HMGCLL1, YJEFN3, SMIM11, CALN1, CYB561, HCRTR2, RRAGD, PPIL1, ZC3H12B, WIF1, SGSM1, PRR29, SLC22A4, UBAC1, FLT3, NPR1, GABRG1, CFAP206, TRAF3, CYB5D2, SLC25A33,
RFK, UQCRFS1, NGEF, ZNF470, ROPN1L, ING2, ERICH2, NAP1L3, RGS6, MAP3K21, CCNQP1, HS3ST5, MB21D2, SLC25A14, IL1RAP, CHRM3, SLC30A10, AHR, PABPC1L2A, AGBL5, DYNLT2B, KCNK1, ATP13A3, LOC389705, XCR1,
AP4S1, NDUFB6, LOC100287525, LSM10, KCNC4, TMEM50B, TMEM208, DALRD3, FAABTP, NDUFAB1, PAQR9, RRAS2, CORT, URB1-DT, DIS3L, PSEN2, RAP1GAP, TMEM121, MOK, NAA38, TIMM23, GPLD1, LOC100133211, MTCH2, CCDC184,
TMEM191A, ST6GALNAC5, STPG1, HTR5A, CFAP36, ZDHHC16, DUSP23, MAL2, SYCE1, KLHL2, FAM81A, SPATA4, ENPP5, RWDD3, RASGRP2, ENTPD7, DPCD, CACNA2D3, SPHKAP, FAM156A, RGS11, CNIH3, NTRK2, ATP5IF1, MRPS26,
NDUFB9, COQ10B, MRPS25, PCSK2, SOHLH2, RTN4IP1, SACK1H, EPB41L4B, WTIP, ARV1, KCNN2, MPC1, SYBU, GNAL, CDH18, DTX4, ANKRD45, MPC2, GALNT11, FAM174B, SSC4D, SELENOW, HTR7P1, TMEM14A, RASGEF1A,
ZNF365, NECAB1, SLC33A2, SYPL2, HOMER2, TMEM191C, MRPS6, FRRS1L, R3HDM1, CRK, SLIT3, ANTKMT, LINC00937, B3GALNT1, CCDC32, SAMD3, SHBG, TSPAN19, ENTPD4, PRKCB, DZIP1, EML5, LGALSL, CDH10, JAKMIP3,
BOLA3, SLC46A1, PLPP1, MMD, MYLIP, TBC1D3P5, CHD5, NT5C3B, KIAA1671, FBXO9, TPD52, SMKR1, COPRS, LY6H, ZFAND2A, GDF10, UBLCP1, RNF7, IDH3A, ADCY2, CYP4Z1, DPY19L2P3, RAMP2-AS1, CRY2, PSMG3,
UQCR11, NICN1, CETN2, ARL16, CDH22, TMEM126A, TTC9, ZNG1E, FAM133A, CNTN6, GABRA5, ENTPD3, FAM153A, TUSC3, GUCY1B1, KCMF1, SIM2, GAL, TMEM250, ERICH3, MLF1, TAFA2, PSMC2, SSU72P1, C8orf48,
MRPL40, HTR1E, DYNLRB2, MAP7D2, BRINP3, COXFA4, GRM3, IFNL2, SLC66A3, ACAT1, PCYOX1, EFR3A, CNTN4, PIERCE1, MICOS13, TSPOAP1, CLCNKA, ACSL3, SGK1, SERPINI1, ATG9B, PACSIN1, BMAL1, PSMG1, CAMK1,
UFSP1, FRAS1, NDST4, DPP10, INPP5A, HTR7, HTR2C, CFAP92, DGCR5, C3orf80, EDIL3, C6orf118, WNK3, SLC27A4, ADAMDEC1, RYR3, MDGA2, SCO2, FBXO15, PPA2, KCTD4, ARHGDIG, CDK8, TRIM51EP, KRT222,
ATP2B3, NFU1, LDHAL6A, CCN3, PDGFA, PEX39, BCL2L10, OR4X1, TXNDC9, CYP4X1, SLC7A14, ELMOD1, NME5, FAT3, PLD6, NFE2L3P2, SLC38A11, ATP6V0B, NIPSNAP3A, KLLN, PSMG4, FADS3, CHRNA7, TRAPPC5, SPOCK3,
TPRN, DTD2, SEC61A2, CDH9, LOC392145, AKIRIN1, LRP1B, EZHIP, UROS, DNAJA2, RAB15, HEXIM2, PHLDA3, SLC27A2, CPNE7, TRIM14, HS3ST4, OCIAD1, ENTREP2, CTXN2, FGF7, PSMA6, DGCR6L, SNCA, MBLAC1,
NDUFB2, C2orf69, DRC2, GSTM3, LPIN2, CISD1, HAGHL, HENMT1, IQCH, RNF19B, EPHA8, NDUFAF4, SHOC2, ZFAND4, KCNJ12, PRNP, PHPT1, LOC388882, RFPL3, PAXIP1-DT, YBX2, RSPH9, NDFIP2, DEF8, TEX44,
CCDC148, PNPLA4, SERHL, LGR4, DOC2A, CALM1, TAX1BP1, ZNG1F, SLC27A5, TBCB, CETN4P, DGKE, LORICRIN, CTPS1, DEMA1, ARPC5L, FUCA1, PI4K2A, RIC3, GREM2, EIPR1, DMGDH, TPGS1, HSPA8, FAM229B,
DYNLT3, TMEM171, ZNF396, PHF24, ATXN1L, BDH1, TSLIG3C, TMEM183A, FDX2, ASAH1, KCNAB1, FBXO2, EMC7, CHSY3, DOCK3, RAB3B, HIGD1A, RWDD2A, CALB1, ATP2B1, TRPM3, KRT86, KRT19, C11orf87, GOLGA1,
MATK, C2CD4C, KCNIP1, FRMD3, CBX3P2, RELN, HPCAL4, ZNF385D, EXOC2, MDH1, DNAH2, SLC5A12, ENDOD1, PNMA3, COX6B2, POLR3H, SORCS1, LYSMD2, PITHD1, GPR61, FBXL22, ARF5, PRORSD1P, STS, LMTK1,
XPNPEP1, MICAL2, FAM86DP, MCRIP2, LRRC56, VSTM2L, GABBR2, FH, PRLHR, CUL2, ST3GAL5, RIT2, LRRC73, TSC22D3, HOXD13, CCZ1B, CDR2, SPEF1, MARCHF11, BLCAP, KAZALD1, RPP38-DT, F8A1, BAD, STXBP5L,
ARL2, PPFIA3, ABLIM1, NFE2L3, TRIM49, CLPTM1L, DNAJC6, CAMK2B, HSD11B1L, DHRS13, PTGDS, SVOPL, B4GALT6, ABCG4, ZNF280B, COA8, RIIAD1, NME9, RYR2, MUC3B, ACRV1, ACHE, RAB11FIP2, HACD1, CD8B,
LOC441052, SERTM1, MAGEB2, ADCY5, MGC16025, TPST2, UCHL3, RPRM, OSTN, THOC7, PRMT8, GTF3A, ARL4A, PARM1, C2CD2, TSR3, ARHGEF4, ZNG1A, SLC48A1, CDRT15P3, C12orf76, PTPRN, LOC644450, TAFA1, KLK5,
ADCY8, MAS1L, GRM1, HSPA12A, SPMIP5, NT5DC3, ITPK1, PIGZ, AARD, IFT22, MYRIP, TMEM45B, SV2A, KRT18P65, ANKRD54, PNMA5, AJAP1, AGTPBP1, LOC100133920, ST20, BRINP1, KIFC3, CDKN2D, LARP6, TMEM126B,
CXADRP3, BEX3, EID2B, SLITRK5, DDX25, PRKAR2B, LOC100131170, IRAG1-AS1, IGSF5, GUCY1A1, SV2C, EIF2S2, ARMC2, EPPK1, PNMA1, MRPL52, MCTP2, SLC30A3, PPP2R2C, SYNGR3, ZDHHC14, HPF1, CLIP4, GLUD2, COA7,
CDH16, SCN9A, ANKRD42, DNAI4, FRMPD4, ABHD14A, DPY19L2P4, UBE2E2, KCNS2, PNPLA3, B4GALT2, TUBE1, TRIM7, UPP1, LAGE3P1, SCAMP1, NUDT6, RCAN2, CYP26B1, TTC13, LINC01106, KLHL13, NAA20, CDKL1, CIBAR1,
DEAF1, TMEM64, CNTNAP3P2, REEP6, TRIM72, SGSM3, ABHD12, ANKRD33B, FAM47E, KRTAP5-4, GCK, ARLN, EFHC1, LOC729164, SPOCK1, PRSS1, FOXH1, SPTB, GLT1D1, PPP1R14C, TMEM106C, ATP5MK, ANKRD30BP2, FZD9, MSANTD1,
RSPO2, PRICKLE2, UBE2F, GNAZ, FBXL15, BRI3BP, GABRA1, MTHFD1L, GDE1, LOC642852, EEIG2, CREG2, TMEM160, AQP11, BEND6, CNTNAP5, C9orf40, PIP5KL1, LOC644189, FBXL2, BBOF1, ASH1L-AS1, SNN, VDAC1, NDUFA5,
KCNJ16, TMEM70, GOT1, OR2L13, PPM1H, PEDS1, HMGCR, RABL2B, TNNT1, UBL3, IFFO2, PDZD2, FBXO36, PCDH19, ARHGAP44, FGF12, LRRTM1, SNAI3-AS1, SPESP1, PNCK, LCE6A, RHBDD3, FBXO27, TARBP2, ASPNAT,
SEMA3E, MRPL20, ALKAL1, HTATIP2, RASGEF1C, DTNBP1, LOC100288929, FAM241B, TLCD4, TUBA8, ITGB1BP1, CHRND, FBXL9P, MSL3B, GUK1, RNF32, ACOT7, CHPT1, NORAD, OGDHL, DRD1, NUDCD3, KLHL18, EFHB, KBTBD8,
MICALL1, LOC650157, FAAH, RGS17, KRT18, SLC12A5, FAM151B, WNT10B, ADCYAP1R1, TLDC2, DCTN1-AS1, CA10, DLGAP2, ACOT4, RASL11A, ARL6IP5, ESRRG, NEGR1, CHCHD6

Gene list: inner SZ in posterosuperior (dorsal) parietal cortex
